# Integrin signalling pathway

Organism: Homo sapiens
Source: PANTHER Pathway, Enrichment Map gene sets

Genes (165):
ACTB, ACTBL2, ACTG1, ACTN1, ACTN2, ACTN4, ARAF, ARF1, ARF6, ARFGAP1, ARHGAP10, ARHGAP26, ARL1, ARPC1A, ARPC1B, ARPC2, ARPC3, ARPC5, ARPC5L, ASAP1, BCAR1, BRAF, CAV1, CDC42, COL10A1,
COL11A1, COL11A2, COL12A1, COL13A1, COL14A1, COL15A1, COL16A1, COL17A1, COL1A2, COL20A1, COL27A1, COL2A1, COL3A1, COL4A1, COL4A2, COL4A3, COL4A4, COL4A5, COL4A6, COL5A1, COL5A2, COL5A3, COL6A1, COL6A2, COL6A3,
COL8A1, COL8A2, COL9A1, COL9A2, COL9A3, CRK, CRKL, CSK, DMBT1, DNAJC27, DOCK1, ELMO1, ELMO2, FLNA, FLNB, FN1, FYN, HRAS, ILK, ITGA1, ITGA10, ITGA11, ITGA2, ITGA2B, ITGA3,
ITGA4, ITGA5, ITGA6, ITGA7, ITGA8, ITGA9, ITGAD, ITGAE, ITGAL, ITGAM, ITGAV, ITGAX, ITGB1, ITGB2, ITGB4, ITGB5, ITGB6, ITGB7, ITGB8, ITGBL1, LAMA1, LAMA2, LAMA3, LAMA4, LAMA5,
LAMB1, LAMB2, LAMB3, LAMB4, LAMC1, LAMC2, LAMC3, LIMS1, LIMS2, MAP2K1, MAP2K2, MAP2K3, MAP2K4, MAP3K2, MAP3K3, MAP3K4, MAP3K5, MAPK10, MAPK13, MAPK3, MAPK6, MAPK8, MAPK9, MICALL1, NRAS,
NTN4, PARVA, PARVB, PIK3C2A, PIK3C2B, PIK3C3, PIK3CA, PIK3CB, PIK3CD, PIK3CG, PIK3R1, PIK3R2, PIK3R3, PTK2, PTK2B, PTPN12, PXN, RAC1, RAC2, RAF1, RAP1A, RAP1B, RAP2A, RAP2B, RAP2C,
RAPGEF1, RHOA, RHOB, RHOC, RND1, RND2, RND3, RRAS, SHC1, SOS1, SOS2, SRC, TLN1, VASP, VCL

Identifier: P00034
